ATP transport
Mus musculus, Gene Ontology annotations

The directed movement of ATP, adenosine triphosphate, into, out of or within a cell, or between cells, by means of some agent such as a transporter or pore.

Identifier: GO:0015867
Parent terms: is a purine ribonucleotide transport; is a adenine nucleotide transport
Child terms with annotated genes: ATP export (8); mitochondrial ATP transmembrane transport (7)
Aspect: biological process
Evidence codes: IBA biological aspect of ancestor; IDA direct assay; IEA electronic annotation; IMP mutant phenotype; ISO sequence orthology; ISS sequence or structural similarity

Genes annotated directly (11):
- Slc35b1 (solute carrier family 35, member B1): involved in, IEA
- Slc25a25 (solute carrier family 25 (mitochondrial carrier, phosphate carrier), member 25): involved in, IEA
- Slc17a9 (solute carrier family 17, member 9): acts upstream of or within, ISO PMID:18375752 | involved in, IBA
- Panx1 (pannexin 1): involved in, ISS; IEA; ISO
- Calhm1 (calcium homeostasis modulator 1): involved in, IMP PMID:23467090
- Slc25a42 (solute carrier family 25, member 42): involved in, ISS; IEA; ISO
- Calhm3 (calcium homeostasis modulator 3): involved in, IDA PMID:29681531
- Gja1 (gap junction protein, alpha 1): involved in, ISO
- Slc25a17 (solute carrier family 25 (mitochondrial carrier, peroxisomal membrane protein), member 17): involved in, IEA; ISO
- Abcc6 (ATP-binding cassette, sub-family C member 6): involved in, ISS; ISO; IEA
- Slc25a41 (solute carrier family 25, member 41): involved in, IMP PMID:18928449

Further genes annotated to more specific terms (11):
- Ank (progressive ankylosis)
- P2rx7 (purinergic receptor P2X, ligand-gated ion channel, 7)
- Slc25a23 (solute carrier family 25 (mitochondrial carrier; phosphate carrier), member 23)
- Calhm2 (calcium homeostasis modulator family member 2)
- Slc25a24 (solute carrier family 25 (mitochondrial carrier, phosphate carrier), member 24)
- Cd47 (CD47 antigen (Rh-related antigen, integrin-associated signal transducer))
- Slc25a5 (solute carrier family 25 (mitochondrial carrier, adenine nucleotide translocator), member 5)
- Calhm6 (calcium homeostasis modulator family member 6)
- Slc25a31 (solute carrier family 25 (mitochondrial carrier; adenine nucleotide translocator), member 31)
- Slc25a4 (solute carrier family 25 (mitochondrial carrier, adenine nucleotide translocator), member 4)
- Adcy10 (adenylate cyclase 10)
